Organism: Mus musculus
Source: MSigDB 2026.2.Mm, Mammalian Phenotype Ontology

Members (24):
Bmpr1b, Chsy1, Slc39a14, Adamts17, Tnfsf11, Shh, Pbx1, Pkdcc, Kdm6b, Egfr, Fgfr3, Evc, Ihh, Cyp26b1, Col10a1, Ror2, Disp1, Chuk, Cilk1, Scube2, Pth1r, Fosl2, Asap1, Itih5

Set: MP_ABNORMAL_CHONDROCYTE_DIFFERENTIATION
any anomaly in the process in which a chondroblast acquires specialized structural and/or functional features of a chondrocyte
Exact source: MP:0014105
